# hereditary spherocytosis type 2

Organism: Drosophila melanogaster
Source: Alliance of Genome Resources disease annotations
Evidence codes: IEA electronic annotation

A hereditary spherocytosis that has material basis in an autosomal dominant mutation of the SPTB gene on chromosome 14q23.3.

Associated genes (1):
- beta-Spec (beta Spectrin): implicated via orthology, IEA based on SPTB (Hsa)

Identifier: DOID:0110917
Synonyms: HS2; SPH2; Spherocytosis, Type 2
Parent terms: is a autosomal dominant disease; is a hereditary spherocytosis
